Relations of Homo sapiens SLC38A11 in curated interaction databases, through Pathway Commons

SLC38A11 interacts with TRARG1 (BioGRID) [PMID 32296183].